# PMC1781062__F1

Organism: Homo sapiens
Source: Harmonizome dataset PFOCR Pathway Figure Associations 2023
Set type: pathway

CCM2 as a Scaffold for p38 MAPK Activation (Pathway Figure Optical Character Recognition, )

Genes (7):
- CCM2 (CCM2 scaffold protein)
- MAP2K3 (mitogen-activated protein kinase kinase 3)
- MAP2K4 (mitogen-activated protein kinase kinase 4)
- MAP2K6 (mitogen-activated protein kinase kinase 6)
- MAP3K3 (mitogen-activated protein kinase kinase kinase 3)
- MAPKAPK2 (MAPK activated protein kinase 2)
- MAPKAPK5 (MAPK activated protein kinase 5)

Study: PMC1781062
Link: https://pfocr.wikipathways.org/figures/PMC1781062__F1.html
